Monkeypox virus Zaire-96-I-16 B2R (gene: B2R)
Homo sapiens, Enrichr library Virus-Host PPI P-HIPSTer 2020

Set type: human proteins that interact, or are predicted to interact, with a virus or viral protein
Resource: http://phipster.org/

Genes (702):
FLT1, KIR2DL5A, NCR3LG1, TLR3, LILRB2, RHEBL1, UNC5A, TIGIT, MATN2, FCAR, DDR1, CD300LG, HLA-C, MFGE8, RAB1A, KIR2DS3, F3, TSHR, UBA52, RAET1G, MUSK, LILRB3, CD300C, HLA-DRA, RIMBP3B,
AMY2A, MGMT, UQCRFS1P1, PRSS8, FGF6, IL23R, RAB5A, HAPLN4, EPHA1, COL14A1, ALPK3, KIR2DL1, CTRB2, CA5B, ERBB2, CD8A, SLC7A3, NTRK1, RHOV, CEACAM4, SIRPB2, FCRLB, PDIA6, SRC, CTRC,
CD40LG, VSTM1, NEDD8, VSTM5, PTCRA, IGSF6, PLXNA3, ICAM3, IL2RA, SIGLECL1, LCN2, CXCL5, FGF5, OIT3, ALPK2, SMN1, ATP1B1, SQSTM1, SIGLEC6, CRLF2, HMCN1, PSG11, RS1, CD7, FCAMR,
CD274, MDN1, DHH, UBTD2, SIGLEC15, TTN, RHOA, PTPRD, FCGRT, TRBV12-3, VEGFD, MILR1, IL13, TNFRSF10B, VEGFA, GPR83, CD244, HEPACAM, GSK3B, SIGLEC7, TARM1, CTLA4, KIR3DL1, BAG6, C3,
IGLON5, EP300, ADORA2A, ITGB3, IL13RA2, STAT3, SCN4B, KALRN, CCL19, F9, MXRA5, UHRF2, PLAUR, KIR2DS2, KLKB1, TRDC, CNTN6, BTNL2, IL36G, BTN2A2, NCAN, VSIG1, HPN, YWHAB, VCP,
RAPH1, LRRC24, MYOT, ITGB1, PALLD, UNC5C, ITGA1, NRCAM, RAB19, SLAMF7, TMPRSS11A, MYPN, IL1R2, SUMO1, SF3A1, IGFN1, NECTIN4, UBQLN2, NRAS, ITGA2, UHRF1, MFAP3L, RHOBTB2, CEACAM1, FGF4,
NCAM1, MYBPHL, PCSK9, RHOG, EPHB2, FGF2, PRSS3P2, SUMO2, DTX3, HSPA4, MEX3C, PDGFRL, FSCN2, IGSF3, CCL16, RAB1C, IL10RB, HRAS, SIGLEC1, HGFAC, AZGP1, CCL17, FCRL1, FAS, RAB41,
FGFR4, PFAS, ERBB4, NKIRAS2, MXRA8, SIRPB1, COL7A1, TMPRSS11E, KIRREL1, PTPRU, VSTM2L, COL6A5, HSPG2, YWHAE, IGSF9B, IGF1R, TMPRSS11D, TPM4, IL20RA, BTNL9, COL6A2, ICAM5, LRFN4, CD4, BTN3A3,
SPEG, CCL8, RAD23B, PRSS1, STAT1, HYAL2, TNNI1, LILRB5, TRIB3, RRAD, FCGR1BP, BTN3A2, ESR1, COL6A3, HAPLN2, ADGRA2, IGSF11, EPHB1, MATN1, TBCB, PSG5, RPL13, FCRLA, NCR2, THY1,
VARS1, RALA, KIR2DL4, CD79B, DCAF12L2, DIAPH1, SPACA5, EVL, IL34, THPO, TMIGD2, HLA-F, CD300LD, RAP1A, ITGAD, IQUB, RAET1E, NPTN, CD200, CLCN7, CD19, GP1BA, FMNL1, VSTM4, PAIP1,
OR5AS1, PSG2, DNAJC27, RND2, MYOM1, AMY2B, APC, NPHS1, MATN4, CADM1, BSG, VIT, MT-CO2, VSIG2, PDGFRB, PSG4, ROS1, RND3, TRIM28, MPZL3, PTPRJ, PTGFRN, LAIR2, DSCAM, ELAVL1,
KIR2DL3, VSTM2B, TREML4, FN1, FNDC1, CDK2, NEGR1, MSN, RIT2, CCL3, TRIM45, RAB37, ARL1, YWHAG, ICAM2, TAP2, PSG8, UQCRFS1, TREML2, JAM3, SCN3B, HMCN2, HLA-A, UBB, IGSF21,
GZMB, RAB33A, SEMA3D, ICAM1, KLK7, LYZL1, MET, RPS27A, JAM2, DSCAML1, BLM, CDH1, KIR3DP1, SIRPD, SIGLEC11, F5, IGSF8, KIR3DX1, CEACAM18, CD79A, DIRAS3, TMIGD1, LRRC4C, ROBO2, BTN3A1,
STK32A, IL6ST, HLA-DQA2, HLA-DRB1, PILRB, KLK10, RAB22A, GZMA, NEXN, CNTN5, UBQLN4, BMPR1B, PLEC, DPP4, IGDCC3, RAB30, WDR48, CD300E, LALBA, SDE2, CD276, CEACAM16, SLAMF6, MATN3, PFDN4,
IL1RAPL1, MASP2, LILRA1, KLK1, YWHAQ, RACK1, KIR2DS1, CCL14, NRG1, VCPIP1, RHOH, MYLK, MFAP3, PDCD1, RABL2B, PRNP, TMEM81, RHOJ, SNED1, OPCML, PDCD1LG2, LY6G6F, IL1B, VWA2, ERBB3,
TMPRSS9, HLA-DRB3, ITGAM, BACE2, CCL11, CCL2, BCAM, RHOT2, VSIG8, CCL13, FLNB, CADM3, BRCA1, RAD23A, IHH, SMAD3, COL6A6, PRSS3, ILDR1, USH2A, UBQLN1, MYBPC3, ARF6, ITGAE, CCL22,
ERAS, CPNE9, CHL1, RASL12, A8MT79, NRG2, RAB21, RERG, SCN2B, TRGC1, CSF2RB, FLNC, ICOSLG, EGFR, WDR5, CD83, CD200R1L, NCR1, PRSS38, GRB2, OR6F1, SLAMF9, COL12A1, RAP1B, BAG3,
RASD2, RHOU, MAG, TRA, GPA33, RELA, LYZL4, KCNA5, ITGB4, CD8B, AMY1A, FGFR1, REM1, IGSF9, SLAMF8, SIRPG, FGF22, MDM4, RAB36, KIR2DS5, GABRE, IL40, LILRB4, ROR2, PLS3,
HYAL3, HHLA2, VWF, FGF11, MYBPC2, CTNNB1, RAB31, RASL11A, UBC, IFT22, CDC42, KAZALD1, HLA-G, ITGAL, LMO2, MOG, MPZL2, EPHA3, FGF12, CEACAM19, RAB9B, HLA-DOA, HSPA5, CCL7, NIFK,
FLNA, SLC7A4, PAMR1, KIT, RAB10, ROBO1, KRAS, RAB13, ARL8A, RHOQ, GABRQ, ICOS, LILRA5, GNB1, SIRPA, LYZL2, FCMR, INSRR, HLA-DQB2, ULBP3, STMN4, TNF, TBCE, RAB34, TP53,
WASF1, NPM1, REM2, OR4S2, RAB6B, TMPRSS15, ULBP2, RAP2C, IFNA4, EPOR, UBD, STK3, ADAMTSL1, FLT4, RAB25, ARHGEF4, NTRK2, HAPLN1, PILRA, CRTAM, KIR3DL3, DCC, RAB44, FASLG, SPAM1,
HYAL4, ULBP1, RAET1L, LILRA2, IL18BP, RRAGC, FGF20, RAB3C, PAN2, COL20A1, TRBC2, VSIG10, BTNL10P, LILRB1, SIGLEC8, HLA-H, TAPBPL, Q6P2N6, HMGB1, EZR, RAB26, B2M, ITGB7, RAB6C, IGFBP7,
ADRB2, CD1C, MC1R, PXDNL, PXDN, VEGFB, CCL4, NECTIN3, EIF2AK3, COCH, SPART, MICA, HLA-DQB1, NID2, DAAM1, BOC, IL1RAPL2, TRB, TIMD4, FAF1, PTPRG, NECTIN2, PLAU, COL6A1, SIRT1,
KDR, ITGB5, IL18RAP, ALB, MYLIP, SRPK2, YWHAH, MRAS, KIR2DL2, PROZ, PGF, LYZ, COL21A1, HLA-B, ITGA10, CADM2, CTRB1, CRLF1, GZMH, COL22A1, HLA-DMA, CALR, CSF1R, CEACAM20, MYBPC1,
YWHAZ, IGSF5, ADGRA3, CSNK2A1, CEACAM21, VPREB3, TMPRSS11F, CD226, RRAS2, SFN, SPACA3, VWA1, RAB18, SCN1B, HAVCR1, KIR3DL2, BTRC, FGF7, FGF8, RAB29, PDGFRA, F10, ST14, RRAS, CD3E,
IL17A, HLA-DRB4, DDR2, CCL4L1, FGF10, LRRK2, UBL4B, CCL3L1, LSAMP, RAB5C, PSMD4, IGSF1, TRGC2, RRAGD, RHOC, PTPRQ, CUL4B, ESAM, ARRB2, APP, KLK3, TREM2, GNAL, EPHA5, PIK3R1,
LY9, GNB4, LTA, HLA-DPA1, PKN3, GNB3, CEACAM6, KLK13, PDE4D, FGF13, PLAT, KIR3DS1, CD80, ISG15, CADM4, ITGA4, GNB2, RAP2A, VSIG4, MPZL1, SLC7A5, VCAM1, MPZ, KIR2DL5B, TNFRSF1A,
UBQLN3, OR8H3, TRGV3, CD28, IZUMO1, TMPRSS11B, FGFRL1, AXL, PTPRB, MCAM, SLC7A14, KLK5, CLMP, BCAN, ITGA2B, CCL24, CCL15, OR8U8, CELA1, TRBC1, CCL5, CD200R1, PRTG, TARS1, ARHGEF11,
CD300A, INSR
